Gene set: BioCarta 2015
Species: Homo sapiens
Database: Enrichr library Enrichr Libraries Most Popular Genes
Set type: genes that appear most often in gene set libraries or data types
Resource: http://amp.pharm.mssm.edu/Enrichr

Genes (107):
ACTA1, ADCY1, ADRB2, AGT, AGTR2, AKT1, APAF1, ATM, BAD, BCL2, CAMK2B, CASP3, CASP7, CASP9, CCL11, CCL4, CCNB1, CCNE1, CCR5, CDK1, CDK2, CDKN1A, CHRM1, CHUK, CREB1,
CREBBP, CSNK2A1, CXCL12, CXCR4, CYCS, E2F1, EDN1, EGFR, ELK1, EP300, F2, FOS, GNAQ, GNAS, GNB1, GNGT1, GRB2, GSK3B, HDAC1, HRAS, HSP90AA1, IKBKB, IKBKG, JAK1, JAK2,
JUN, MAP2K1, MAP2K2, MAP2K3, MAP2K4, MAP2K6, MAP3K1, MAP3K7, MAP4K4, MAPK1, MAPK14, MAPK3, MAPK8, MEF2C, MYC, NFATC1, NFKBIA, PAK1, PDPK1, PIK3CA, PIK3R1, PLCB1, PLCG1, PPP2R5D, PPP3CA,
PPP3CB, PPP3CC, PRKACB, PRKACG, PRKAR1A, PRKAR1B, PRKAR2A, PRKAR2B, PRKCA, PRKCB, PTGER1, PTK2, RAC1, RAF1, RB1, RELA, RHOA, RIPK1, RPS6KA1, RPS6KB1, SHC1, SOS1, SP1, SRC, STAT1,
STAT3, STAT5A, STAT5B, TNF, TP53, TRAF2, YWHAH
